# FIZ1 (FLT3 interacting zinc finger 1)

Organism: Homo sapiens
Source: ChEA3 tissue library, ovary
Content: genes co-expressed with the factor in samples of this tissue

Co-expressed genes (300):
CLIP3, TUBGCP6, SPI1, OGFOD2, ERF, RPL13P6, ATP5PDP2, RFX1, NCOR2, SLC35F3, ZNF628, SLC12A5, MGRN1, XRCC6P4, PEX10, LRFN3, INPP5E, WDR6, RP11-402P6.5, RPL23AP62, ZFYVE9P1, MTND5P14, SIGLEC27P, PDK2, RP11-76H14.2,
RP11-857B24.3, PDLIM1P1, RP11-359P18.6, CUBNP2, SLC16A1P1, CICP8, RP11-296O14.2, MTND5P31, RP1-106C24.1, ART1, MTCO1P43, CTC-209L16.1, ANKRD26P4, PIANP, PTDSS2, MAGEB4, DNAJA1P5, MTND4P27, ZNF316, KB-226F1.5, RP11-333E13.2, GTPBP6, ATP4A, OR7E46P, ABHD16B,
BRD4, CTD-2012B7.1, CACNA2D2, RP11-1149M3.2, IGKV1D-22, PRNT, RP11-374I15.1, RNASE11, INTS1, CHMP6, CHERP, RP11-638I8.1, PSMC1P4, PIGQ, GRAMD4P1, RP11-83A24.1, MED26, ENDOV, AC060834.2, RP11-831H9.11, ANP32BP1, WDR24, TRIM64EP, TMEM184A, AGGF1P10,
IGHV1-17, CICP14, MIB2, DVL3, RP11-177N22.2, TMEM201, WIZ, ZIC1, VDAC1P13, ATN1, MTND6P22, OR5E1P, TSPAN11, PCDHGA1, SLC51A, ABRA, RP11-558F24.2, NTMT2, PTPN23, NOM1, POU5F1P5, IDUA, RP11-478B11.2, FDPSP2, RP11-478C6.5,
ZNF324, ULK1, KCNT1, HMHB1, RHOQP3, RP11-182J1.14, TMEM175, RAB11B, CCNL2P1, RAB40C, PKD1P1, C1orf159, KLKP1, RP11-745H7.1, ATP13A1, ZNF444, ZNF687, LDB1, LRPAP1, PCGF7P, FGFRL1, RP11-1J11.1, RNASE10, TSC2, TTYH3,
MAP1S, SOX12, FUS, ADCY1, POMGNT2, B4GALNT4, PCDHAC1, KCNJ12, PHRF1, WFS1, RP11-134E15.1, NDUFB8P2, TMEM39B, CRIPAK, PFKL, DGKQ, RPL21P106, ZBTB32, AXIN1, AC087762.1, TCEA2, ZNF598, NOTCH3, AP004289.2, GTF2IP9,
TBC1D17, IGLC7, HCFC1, MYPOP, DGKZ, ZMIZ2, TRMT61A, ADGRL1, PRR12, MPP3, RP4-640E24.1, DMPK, NELFB, HNRNPH1P1, CD276, DDN, ZBTB45P1, OTUD4P1, NCDN, SOCS2P2, PALM3, COL6A2, ZSWIM4, SLC6A8, ASPNAT,
ZSWIM9, RPTOR, HSPBP1, BANP, PKN1, EFEMP2, PABIR2, WNT8B, GPR137, GFOD3P, FXYD6, MEX3A, DMWD, PCGF2, BCL9L, QTRT1, CCDC71, AKT1, SSX1, KIAA2013, SNX21, SCARF2, NPRL3, NISCH, FAM90A2P,
MNT, NKD2, ZNF512B, ADRA2C, CFL1P7, AHCYP3, DENND4B, AC016712.1, ATG101, SH3GL1, ARHGEF17, IGKV1OR9-1, HCG4P7, ATP5F1AP7, RP3-375P9.2, PKD1P6, GLUD1P4, SUOX, RP11-1212A22.1, TELO2, ALG12, LMX1B, AVPR1A, LLGL1, ACTG1P16,
CROCC, PRDM15, AFG1L, CHPF, E4F1, POLD1, FAAP100, FNDC11, LFNG, TLE5, FAHD2P1, PDZD4, DLX3, NEURL4, SIX5, TMEM259, MATN4, GATD3, LMTK1, ZNF513, BRME1, AHDC1, TNFRSF25, CARS1P2, DDX54,
SLC35H1, TRIM46, PNKP, SLC19A1, ARFRP1, RP11-262H14.5, LIMS2, WASH3P, MANF, RTEL1-TNFRSF6B, RP1L1, DNAAF5, HS6ST1P1, AKAP8L, CASKIN1, EMC10, ABCC8, PLXNA1, GLI4, RP11-885L14.1, BAZ2A, XIRP1, TMEM198, UNKL, PRDM16,
DDX12P, TUBGCP2, LBX2, ORAI1, RBM14, ANKS3, CTBP1, ADAM6, LRRC71, LRP3, NELFA, MED16, ZNF703, NTN3, MAPK8IP3, RHD, TPPP, PTGER1, WDR90, EPN1, PHEX, DDX41, RP11-44F14.1, SLC34A3, MOB2
